Disease: maple syrup urine disease type II
Species: Xenopus laevis
Database: Alliance of Genome Resources disease annotations
Description: A maple syrup urine disease that has material basis in homozygous or compound heterozygous mutation in the DBT gene, which encodes a subunit of the branched-chain alpha-keto acid dehydrogenase complex (BCKDC), on chromosome 1p21.
Identifier: DOID:0061207
Synonyms: DBT-RELATED DISORDER; Intermediate Maple Syrup Urine Disease Type 2; Maple Syrup Urine Disease, Type 2; MSUD2
Parent terms: is a autosomal recessive disease; is a maple syrup urine disease
Evidence codes: IEA electronic annotation

Associated genes (2):
- dbt.L (dihydrolipoamide branched chain transacylase E2 L homeolog): implicated via orthology, IEA based on DBT (Hsa)
- dbt.S (dihydrolipoamide branched chain transacylase E2 S homeolog): implicated via orthology, IEA based on DBT (Hsa)
